Organism: Homo sapiens
Source: Gene Ontology annotations
Aspect: molecular function
Evidence codes: IBA biological aspect of ancestor; IDA direct assay; TAS traceable author statement

Genes annotated directly (1):
- SLC35B4 (solute carrier family 35 member B4): enables, IDA PMID:15911612; TAS; IBA

GO term: UDP-xylose transmembrane transporter activity
Enables the transfer of UDP-xylose from one side of a membrane to the other. UDP-xylose is a substance composed of xylose in glycosidic linkage with uridine diphosphate.
Identifier: GO:0005464
Parent terms: is a pyrimidine nucleotide-sugar transmembrane transporter activity
